Organism: Homo sapiens
Source: miEAA, NPInter mature

microRNAs (1):
hsa-miR-106a-3p

microRNA set: RP3-467L1.4
